Transcription factor: MSGN1 (mesogenin 1)
Species: Homo sapiens
Database: ChEA3 tissue library, pancreas
Content: genes co-expressed with the factor in samples of this tissue

Co-expressed genes (300):
RP11-812E19.14 OR11K2P OR5H1 RP11-164H5.1 ZNF536 IGKV3-31 RP11-341A22.1 RP11-492M19.3 DEFB106A AC140725.8 SNRPEP8 RP11-656A10.1 HMGB1P19 RP11-361F19.1 RP11-17M15.4 IGHVIII-13-1 AC008984.5 RP11-618N24.1 RP11-1217F2.18 MICC RP6-166C19.14 OR5AP1P RP11-16P20.2 RP11-1360M22.10 CTD-2613O8.1
DUXAP6 RP11-307E17.11 PSMC1P7 IGHVIII-2-1 AC004074.4 RP11-758N13.3 CXorf65 OFD1P12Y RP1-142F18.2 RP11-161H23.10 SUDS3P1 RP11-103C3.2 TRIM60P13 RP11-47I22.4 GUSBP10 AHCYP3 OR2J1 FAM133CP RP11-561G1.3 PSMC1P2 HMGB1P3 RP3-405J10.2 FAM204BP RP11-434D2.8 OR10AF1P
AC026150.6 OR6K2 OR10A4 AC114973.1 CEND1P1 AC103563.2 RP11-618M23.1 MTCYBP8 RP5-998G20.1 AC006042.8 AC027124.2 PSMC1P9 AC008565.1 TBC1D3G RP11-731D1.3 RP11-471J7.1 RP11-497J7.4 RP11-631M6.2 RP11-401L13.4 OR11J2P UPF3AP3 FABP7P2 NIPA2P2 PDCL3P6 HMGB1P25
S100A7P3 RP11-404J24.1 HSP90AB4P FTH1P9 MATN1 FOXH1 UGT2A1 AC092601.1 CCDC150P1 HMGB1P24 EIF2S2P2 PRAMEF10 RP11-468N14.11 FRG1DP RBM22P7 RBM11P1 STK3 CTD-2335L22.6 RP11-221H10.1 EFCAB3 RP11-196I18.2 NSRP1P1 RP11-291O7.1 AC010154.2 RBMY2KP
RP11-12K11.1 RP5-824H1.1 RP11-25C15.1 GABRA3 C4orf17 IGKV2-18 MRPS35P2 RP11-129I12.3 RP11-421B23.2 RP11-560B16.5 RP11-1299A16.1 RP11-284L19.1 RPL36P1 GOLGA6L3P AC007967.4 RP6-29D12.2 AC114755.2 EIF2S2P3 RP11-434D2.9 OR8H3 PHKBP2 RP11-432M8.14 SNX2P2 THAP12P7 CTD-2272G21.1
SPP2 RP11-404F10.5 SMUG1P1 RP11-736G13.2 RP11-313I2.6 RP11-1H8.6 CD163 AC009892.5 LL0XNC01-220B11.1 FER1L6 GOLGA6L10 FRG1GP LL22NC03-84E4.11 RP11-255B23.1 RARRES2P9 GS1-388B5.8 ATE1OSP RP11-102M11.1 NDUFS5P4 OR4F5 PCNPP2 RP13-526J3.1 OR2T7 ZNF886P RP3-437C15.2
RP11-736K12.1 RP11-473E1.1 EEF1DP3 KB-1433G4.1 RFPL4AP7 AC005357.1 KB-288A10.17 OR2T1 RP11-242C24.3 RP11-502F1.2 RP11-173M1.3 SLC38A6 OR51A2 OFD1P15Y POLR3DP1 OR2T4 RP11-536C10.3 CUX2P1 AC004062.2 CTD-2262B20.1 RP11-23A22.1 RP4-710L4.2 LYZL1 B4GALNT2P1 RP11-79J24.1
TOMM22P4 RNF138P2 OR5H7P CDC42EP5 TBC1D32 OR4C13 RP11-83A24.1 ZNF736 ELOCP23 RP11-400G3.3 AC008984.6 NDP AC018880.1 IL22 USP17L12 USP17L21 RP9P RP11-321E2.6 NME7 CYP4F36P NCAPGP1 CTD-2179L22.1 VN1R31P PPATP2 OR10R1P
MS4A12 RP11-89B16.2 RP4-801G22.2 CCDC13 IGHEP2 DDX50P1 OR5M12P RP11-57K17.1 RP1-274L7.3 AP000567.27 RP11-632K21.6 TUBB4BP4 HMGN1P8 OR5BR1P VN1R70P RP11-107P7.1 HMGN1P15 OR9L1P NBPF19 OR7E126P CCDC90B OR4C15 AC138645.2 KIF16B FRG1HP
OR10G2 USP17L19 ARGLU1 RPGR IGLVI-63 MTATP6P2 CTD-2537L20.1 OR2G3 RPS3AP23 GNPATP POTEA RP5-1125M8.3 CTAGE3P AC005351.1 HMGB1P21 AC006499.5 LST1 PGM5P2 CTB-47B8.4 RP11-81A1.8 RGS17P1 DNM1P30 USP9YP15 AP000648.3 OR11H2
SPINK9 RP11-266I3.7 PACRGL RP11-384D10.1 IFT54 CDCA4P4 OR5F2P RP1-76C18.1 HYAL4 RP11-497J7.1 DEFB121 RSPH6A KLK12 DYNC2I1 CEP85L KRT43P LARP7P1 CCDC82 ZRSR2P1 AP1B1P2 MTND4P18 RP11-1152B5.1 PHF20L1 CRYGGP RP5-1136G13.1
CSTP1 RP11-30H9.1 AC002127.2 OR4A15 HOXC9 EPPIN NBPF12 REREP2Y DEFB114 MLN GOT2P1 RP11-228M15.1 GM2AP2 PTMAP1 ATAD2B OR7E160P OR14C36 OR5M13P OR6N2 RP11-496I2.7 MAB21L3 HLA-V GRAMD4P3 TRIM22 RP11-521C20.1
